Organism: Gallus gallus
Source: Gene Ontology annotations
Aspect: biological process
Evidence codes: IEA electronic annotation

Genes annotated directly: involved in, IEA (4):
KCNJ1 STOM CALHM1 LOC395944

Further genes annotated to more specific terms (82):
- AFG3L2 (AFG3 like matrix AAA peptidase subunit 2)
- AKAP6 (A-kinase anchoring protein 6)
- ANK2 (ankyrin 2)
- ANO6 (anoctamin 6)
- ATP1B1 (ATPase Na+/K+ transporting subunit beta 1)
- ATP1B3 (ATPase Na+/K+ transporting subunit beta 3)
- BANK1 (B-cell scaffold protein with ankyrin repeats 1)
- CACNA1C (calcium voltage-gated channel subunit alpha1 C)
- CACNA1D (calcium voltage-gated channel subunit alpha1 D)
- CACNA2D1 (calcium voltage-gated channel auxiliary subunit alpha2delta 1)
- CACNG1 (calcium voltage-gated channel auxiliary subunit gamma 1)
- CALM1 (calmodulin 1)
- CALM2 (calmodulin 2)
- CALML3 (calmodulin like 3)
- CAPN3 (calpain 3)
- CASQ2 (calsequestrin 2)
- CAV1 (caveolin 1)
- CAV3 (caveolin 3)
- CBARP (CACN beta subunit associated regulatory protein)
- CEMIP (cell migration inducing hyaluronan binding protein)
- CHP1 (calcineurin like EF-hand protein 1)
- CLIC2 (chloride intracellular channel 2)
- COMMD1 (copper metabolism domain containing 1)
- DLG1 (discs large MAGUK scaffold protein 1)
- DMD (dystrophin)
- DMXL2 (Dmx like 2)
- DPP10 (dipeptidyl peptidase like 10)
- F2RL3 (F2R like thrombin/trypsin receptor 3)
- FHL1 (four and a half LIM domains 1)
- FKBP1A (FK506 binding protein 1A)
- FXYD6 (FXYD domain containing ion transport regulator 6)
- FYN (FYN proto-oncogene, Src family tyrosine kinase)
- GPER1 (G protein-coupled estrogen receptor 1)
- GSTO2 (glutathione S-transferase omega 2)
- HEPH (hephaestin)
- ISCU (iron-sulfur cluster assembly enzyme)
- KCNAB1 (potassium voltage-gated channel subfamily A member regulatory beta subunit 1)
- KCNAB2 (potassium voltage-gated channel subfamily A regulatory beta subunit 2)
- KCNE1 (potassium voltage-gated channel subfamily E regulatory subunit 1)
- KCNE2 (potassium voltage-gated channel subfamily E regulatory subunit 2)
- KCNE5 (potassium voltage-gated channel subfamily E regulatory subunit 5)
- KCNG3 (potassium voltage-gated channel modifier subfamily G member 3)
- KCNG4 (potassium voltage-gated channel modifier subfamily G member 4)
- KCNH2 (potassium voltage-gated channel subfamily H member 2)
- KCNIP2 (potassium voltage-gated channel interacting protein 2)
- KCNIP3 (potassium voltage-gated channel interacting protein 3)
- KCNIP4 (potassium voltage-gated channel interacting protein 4)
- KCNK16 (potassium two pore domain channel subfamily K member 16)
- KCNQ1 (potassium voltage-gated channel subfamily Q member 1)
- KCNS1 (potassium voltage-gated channel modifier subfamily S member 1)
- KCNS2 (potassium voltage-gated channel modifier subfamily S member 2)
- LOC107050773 (uncharacterized LOC107050773)
- MMP9 (matrix metallopeptidase 9)
- NEDD4 (NEDD4 E3 ubiquitin protein ligase)
- NEDD4L (NEDD4 like E3 ubiquitin protein ligase)
- NEK4 (NIMA related kinase 4)
- OSR1 (odd-skipped related transciption factor 1)
- P2RX4 (purinergic receptor P2X 4)
- P2RX7 (purinergic receptor P2X 7)
- PCSK9 (proprotein convertase subtilisin/kexin type 9)
- PLCG1 (phospholipase C gamma 1)
- PRKCE (protein kinase C epsilon)
- PSEN2 (presenilin 2)
- PTK2B (protein tyrosine kinase 2 beta)
- PTPN3 (protein tyrosine phosphatase, non-receptor type 3)
- RYR2 (ryanodine receptor 2)
- SELENON (selenoprotein N)
- SESTD1 (SEC14 and spectrin domain containing 1)
- SLC30A1 (solute carrier family 30 member 1)
- SLC31A2 (solute carrier family 31 member 2)
- SNTA1 (syntrophin alpha 1)
- SPG7 (SPG7, paraplegin matrix AAA peptidase subunit)
- STK39 (serine/threonine kinase 39)
- TESC (tescalcin)
- THY1 (Thy-1 cell surface antigen)
- TMEM38A (transmembrane protein 38A)
- TRDN (triadin)
- TRPC3 (transient receptor potential cation channel subfamily C member 3)
- WNK1 (WNK lysine deficient protein kinase 1)
- WNK2 (WNK lysine deficient protein kinase 2)
- WNK4 (WNK lysine deficient protein kinase 4)
- YWHAE (tyrosine 3-monooxygenase/tryptophan 5-monooxygenase activation protein epsilon)

GO term: regulation of monoatomic ion transmembrane transport
Any process that modulates the frequency, rate or extent of the directed movement of ions from one side of a membrane to the other.
Identifier: GO:0034765
Synonyms: regulation of ion membrane transport; regulation of transmembrane ion transport
Parent terms: is a regulation of transmembrane transport; is a regulation of monoatomic ion transport
Regulates: regulates monoatomic ion transmembrane transport
Child terms with annotated genes: negative regulation of monoatomic ion transmembrane transport (16); positive regulation of monoatomic ion transmembrane transport (29); regulation of monoatomic cation transmembrane transport (81)
